# loricrin keratoderma

Organism: Homo sapiens
Source: GenCC gene-disease validity submissions

Genes (1):
- LORICRIN (loricrin cornified envelope precursor protein): strong (autosomal dominant, Genomics England PanelApp); strong (autosomal dominant, Labcorp Genetics (formerly Invitae)) PMID:8673107 PMID:9764857; supportive (autosomal dominant, Orphanet) PMID:12072018 PMID:17953701; strong (autosomal dominant, PanelApp Australia) PMID:8673107 PMID:9326323

Identifier: MONDO:0011396
